# positive regulation of protein catabolic process

Organism: Pseudomonas aeruginosa PAO1
Source: Gene Ontology annotations
Aspect: biological process
Evidence codes: IBA biological aspect of ancestor

Any process that activates or increases the frequency, rate or extent of the chemical reactions and pathways resulting in the breakdown of a protein by the destruction of the native, active configuration, with or without the hydrolysis of peptide bonds.

Genes annotated directly (1):
- sspB (ClpXP protease specificity-enhancing factor): involved in, IBA

Identifier: GO:0045732
Synonyms: positive regulation of cellular protein breakdown; positive regulation of cellular protein catabolic process; positive regulation of cellular protein catabolism; positive regulation of cellular protein degradation; positive regulation of protein breakdown; positive regulation of protein catabolism
Parent terms: is a positive regulation of catabolic process; is a regulation of protein catabolic process; is a positive regulation of protein metabolic process
Regulates: positively regulates protein catabolic process
